RNA Polymerase III Transcription Termination
Homo sapiens, Harmonizome dataset Reactome Pathways

The process in which transcription by RNA polymerase III is terminated; Pol III has an intrinsic ability to terminate transcription upon incorporation of 4 to 6 contiguous U residues. (Gene Ontology, GO_0006386)

Link: http://www.reactome.org/PathwayBrowser/#/R-HSA-73980
Set type: pathway
Association: protein-pathway associations from curated pathways
Measurement: association by literature curation

Genes (23):
CRCP NFIA NFIB NFIC NFIX POLR1C POLR1D POLR2E POLR2F POLR2H POLR2K POLR2L POLR3A POLR3B POLR3C POLR3D POLR3E POLR3F POLR3G POLR3GL POLR3H POLR3K SSB
